# Hemarthrosis

Organism: Homo sapiens
Source: Harmonizome dataset DisGeNET Gene-Phenotype Associations
Set type: phenotype
Association: gene-phenotype associations curated from genetic association studies
Measurement: genetic association by data aggregation from genome-wide association and other genetic association studies

Genes (13):
GGCX, VWF, F7, F11, SERPINF2, WAS, F13A1, F9, F10, PLAU, F13B, F2, F8

Link: https://www.disgenet.org/browser/0/1/0/C0018924
